Organism: Rattus norvegicus
Source: miEAA, GO Annotations indirect mature

microRNAs (13):
rno-let-7d-5p, rno-miR-10b-5p, rno-miR-124-3p, rno-miR-125a-5p, rno-miR-132-3p, rno-miR-134-5p, rno-miR-190a-5p, rno-miR-206-3p, rno-miR-27b-3p, rno-miR-290, rno-miR-338-3p, rno-miR-376b-5p, rno-miR-664-3p

microRNA set: response to tumor necrosis factor (GO:0034612)
